microRNA set: CDIPT
Species: Homo sapiens
Database: miEAA, miRTarBase mature

microRNAs (41):
- hsa-let-7b-5p
- hsa-miR-106a-5p
- hsa-miR-106b-5p
- hsa-miR-1229-3p
- hsa-miR-150-5p
- hsa-miR-16-5p
- hsa-miR-17-5p
- hsa-miR-186-3p
- hsa-miR-1972
- hsa-miR-20a-5p
- hsa-miR-20b-5p
- hsa-miR-26b-5p
- hsa-miR-302a-3p
- hsa-miR-302b-3p
- hsa-miR-302c-3p
- hsa-miR-302d-3p
- hsa-miR-302e
- hsa-miR-331-3p
- hsa-miR-372-3p
- hsa-miR-373-3p
- hsa-miR-4438
- hsa-miR-4731-5p
- hsa-miR-4755-3p
- hsa-miR-5089-5p
- hsa-miR-512-3p
- hsa-miR-519d-3p
- hsa-miR-520a-3p
- hsa-miR-520b-3p
- hsa-miR-520c-3p
- hsa-miR-520d-3p
- hsa-miR-520e-3p
- hsa-miR-520g-3p
- hsa-miR-520h
- hsa-miR-526b-3p
- hsa-miR-5589-5p
- hsa-miR-619-5p
- hsa-miR-6504-3p
- hsa-miR-6506-5p
- hsa-miR-6778-3p
- hsa-miR-7151-3p
- hsa-miR-93-5p
